Organism: Homo sapiens
Source: Alliance of Genome Resources disease annotations
Evidence codes: IAGP association of genotype and phenotype

Associated genes (1):
- AP2M1 (adaptor related protein complex 2 subunit mu 1): implicated, IAGP

Disease: autosomal dominant intellectual developmental disorder 60 with seizures
An autosomal dominant intellectual developmental disorder characterized by global developmental delay apparent in infancy, followed by onset of seizures in the first years of life that has material basis in heterozygous mutation in the AP2M1 gene on chromosome 3q27.
Identifier: DOID:0061050
Synonyms: autosomal dominant intellectual developmental disorder 60; autosomal dominant mental retardation 60; autosomal dominant mental retardation 60 with seizures; intellectual developmental disorder 60 with seizures; MRD60
Parent terms: is a autosomal dominant intellectual developmental disorder; is a epilepsy
